# GOBP_POSITIVE_REGULATION_OF_CD4_POSITIVE_CD25_POSITIVE_ALPHA_BETA_REGULATORY_T_CELL_DIFFERENTIATION

Organism: Mus musculus
Source: MSigDB 2026.2.Mm, GO biological process

positive regulation of CD4-positive, CD25-positive, alpha-beta regulatory T cell differentiation

Members (5):
Gimap5 Gimap3 Klhl25 Il2rg Foxp3

Exact source: GO:0032831
